Organism: Homo sapiens
Source: miEAA, GO Annotations indirect mature

microRNAs (314):
hsa-miR-373-5p, hsa-miR-10a-5p, hsa-miR-26b-5p, hsa-miR-3612, hsa-miR-5011-5p, hsa-miR-2277-3p, hsa-miR-6512-3p, hsa-miR-5588-3p, hsa-miR-642b-3p, hsa-miR-4421, hsa-miR-3924, hsa-miR-7160-5p, hsa-miR-3136-5p, hsa-miR-16-5p, hsa-miR-4656, hsa-miR-6501-5p, hsa-miR-6884-5p, hsa-miR-519d-3p, hsa-miR-340-5p, hsa-miR-6807-5p, hsa-miR-5197-5p, hsa-miR-6763-5p, hsa-miR-6776-3p, hsa-miR-8077, hsa-miR-6761-5p,
hsa-miR-19b-3p, hsa-miR-20b-3p, hsa-miR-193b-3p, hsa-miR-4448, hsa-miR-4762-5p, hsa-miR-616-3p, hsa-miR-4472, hsa-miR-6808-5p, hsa-miR-4722-5p, hsa-miR-3180-5p, hsa-miR-18a-5p, hsa-miR-548aa, hsa-miR-183-5p, hsa-miR-140-3p, hsa-miR-620, hsa-miR-3150a-3p, hsa-miR-6516-5p, hsa-miR-3664-3p, hsa-miR-10b-5p, hsa-miR-193a-3p, hsa-miR-367-5p, hsa-miR-4663, hsa-miR-7157-5p, hsa-miR-26a-1-3p, hsa-miR-6760-3p,
hsa-miR-4733-5p, hsa-miR-4735-3p, hsa-miR-181b-5p, hsa-miR-129-5p, hsa-miR-607, hsa-miR-145-5p, hsa-miR-766-3p, hsa-miR-31-3p, hsa-miR-142-5p, hsa-miR-4796-5p, hsa-miR-302f, hsa-miR-4423-5p, hsa-miR-1304-3p, hsa-miR-1292-3p, hsa-miR-548d-3p, hsa-miR-1295b-5p, hsa-miR-6758-5p, hsa-miR-3914, hsa-miR-4793-3p, hsa-miR-4697-5p, hsa-miR-374a-5p, hsa-miR-940, hsa-miR-3671, hsa-miR-655-5p, hsa-miR-5692b,
hsa-miR-6832-3p, hsa-miR-6848-5p, hsa-miR-6086, hsa-miR-211-5p, hsa-miR-6771-5p, hsa-miR-612, hsa-miR-181d-5p, hsa-miR-1270, hsa-miR-378a-5p, hsa-miR-6080, hsa-miR-377-5p, hsa-miR-7-5p, hsa-miR-4526, hsa-miR-661, hsa-miR-1208, hsa-miR-4683, hsa-miR-5699-3p, hsa-miR-139-5p, hsa-miR-7162-3p, hsa-miR-1827, hsa-miR-410-3p, hsa-miR-6797-5p, hsa-miR-7851-3p, hsa-miR-5006-3p, hsa-miR-3975,
hsa-miR-5195-3p, hsa-miR-150-5p, hsa-miR-4797-5p, hsa-miR-27b-5p, hsa-miR-6855-3p, hsa-miR-219a-1-3p, hsa-miR-658, hsa-miR-4433a-3p, hsa-miR-6515-5p, hsa-miR-20b-5p, hsa-miR-623, hsa-miR-30d-5p, hsa-miR-3121-5p, hsa-miR-181a-5p, hsa-miR-510-5p, hsa-miR-335-5p, hsa-miR-204-5p, hsa-miR-6720-5p, hsa-miR-93-5p, hsa-miR-6864-5p, hsa-miR-6893-5p, hsa-miR-5008-5p, hsa-miR-5586-3p, hsa-miR-4446-3p, hsa-miR-6720-3p,
hsa-miR-424-3p, hsa-miR-2467-5p, hsa-miR-3660, hsa-miR-301a-3p, hsa-miR-6783-5p, hsa-miR-485-5p, hsa-miR-4447, hsa-miR-224-5p, hsa-miR-873-5p, hsa-miR-296-3p, hsa-miR-192-5p, hsa-miR-4682, hsa-miR-4695-5p, hsa-miR-3646, hsa-miR-20a-5p, hsa-miR-205-3p, hsa-miR-3148, hsa-miR-1915-3p, hsa-miR-3180-3p, hsa-miR-29c-3p, hsa-miR-143-3p, hsa-miR-548z, hsa-miR-6828-5p, hsa-miR-5590-3p, hsa-miR-2114-5p,
hsa-miR-181c-5p, hsa-miR-193a-5p, hsa-miR-3976, hsa-miR-6764-5p, hsa-miR-4768-3p, hsa-miR-4266, hsa-miR-6873-5p, hsa-miR-122-5p, hsa-miR-483-5p, hsa-miR-4700-5p, hsa-miR-6856-5p, hsa-miR-6882-5p, hsa-miR-508-5p, hsa-miR-6875-5p, hsa-miR-656-3p, hsa-miR-486-3p, hsa-miR-500a-5p, hsa-miR-3120-3p, hsa-miR-99a-5p, hsa-miR-4302, hsa-miR-371a-5p, hsa-miR-18b-3p, hsa-miR-371b-5p, hsa-miR-374b-5p, hsa-miR-3977,
hsa-miR-4755-5p, hsa-miR-6856-3p, hsa-miR-4704-3p, hsa-miR-7106-5p, hsa-miR-3126-5p, hsa-miR-195-5p, hsa-miR-548as-3p, hsa-miR-4316, hsa-miR-5580-3p, hsa-miR-219a-2-3p, hsa-miR-4802-5p, hsa-miR-6852-5p, hsa-miR-4509, hsa-miR-548ay-3p, hsa-miR-1182, hsa-miR-4668-5p, hsa-miR-7845-5p, hsa-miR-642a-3p, hsa-miR-1912-3p, hsa-miR-455-3p, hsa-miR-6849-3p, hsa-miR-1303, hsa-miR-6746-5p, hsa-miR-190a-3p, hsa-miR-5692c,
hsa-miR-4457, hsa-miR-6830-5p, hsa-miR-4439, hsa-miR-4649-3p, hsa-miR-6825-5p, hsa-miR-6835-3p, hsa-miR-7703, hsa-miR-6816-5p, hsa-miR-6857-3p, hsa-miR-4282, hsa-miR-519d-5p, hsa-miR-4647, hsa-miR-501-5p, hsa-miR-615-3p, hsa-miR-26a-5p, hsa-miR-3188, hsa-miR-4667-5p, hsa-miR-6846-5p, hsa-miR-593-5p, hsa-miR-424-5p, hsa-miR-4502, hsa-miR-92a-2-5p, hsa-miR-4310, hsa-miR-138-5p, hsa-miR-6838-5p,
hsa-miR-17-5p, hsa-miR-3145-5p, hsa-miR-3196, hsa-miR-4268, hsa-miR-15a-5p, hsa-miR-1324, hsa-miR-106b-5p, hsa-miR-4760-3p, hsa-miR-616-5p, hsa-miR-5690, hsa-miR-369-3p, hsa-miR-23b-3p, hsa-miR-939-5p, hsa-miR-3611, hsa-miR-561-5p, hsa-miR-4662b, hsa-miR-944, hsa-miR-5189-5p, hsa-miR-215-5p, hsa-miR-4721, hsa-miR-4252, hsa-miR-30a-5p, hsa-miR-19a-3p, hsa-miR-148a-3p, hsa-miR-3622b-5p,
hsa-miR-548t-3p, hsa-miR-759, hsa-miR-30e-5p, hsa-miR-8089, hsa-miR-6888-5p, hsa-miR-654-3p, hsa-miR-4422, hsa-miR-15b-5p, hsa-miR-339-5p, hsa-miR-3180, hsa-miR-103a-3p, hsa-miR-497-5p, hsa-miR-6801-5p, hsa-miR-1249-5p, hsa-miR-3166, hsa-miR-199a-5p, hsa-miR-6715a-3p, hsa-miR-18b-5p, hsa-miR-486-5p, hsa-miR-1237-5p, hsa-miR-6851-3p, hsa-miR-6734-3p, hsa-miR-1305, hsa-miR-4426, hsa-miR-650,
hsa-miR-3614-3p, hsa-miR-372-5p, hsa-miR-548h-3p, hsa-miR-3187-5p, hsa-miR-556-5p, hsa-miR-548ac, hsa-miR-7977, hsa-miR-1277-5p, hsa-miR-765, hsa-miR-3613-3p, hsa-miR-7158-3p, hsa-miR-4325, hsa-miR-7107-5p, hsa-miR-1247-3p, hsa-miR-124-3p, hsa-miR-500b-3p, hsa-miR-30b-5p, hsa-miR-4728-3p, hsa-miR-484, hsa-miR-30c-5p, hsa-miR-939-3p, hsa-miR-548bb-3p, hsa-miR-6089, hsa-miR-6772-3p, hsa-miR-665,
hsa-miR-3174, hsa-miR-510-3p, hsa-miR-1343-5p, hsa-miR-6860, hsa-miR-744-3p, hsa-miR-3175, hsa-miR-548ap-3p, hsa-miR-4488, hsa-miR-4513, hsa-miR-6499-3p, hsa-miR-548at-3p, hsa-miR-1285-3p, hsa-miR-3621, hsa-miR-196a-3p

microRNA set: regulation of signaling receptor activity (GO:0010469)
